# hsa-miR-203b-5p

Organism: Homo sapiens
Source: DIANA-TarBase v9

Targets supported by PAR-CLIP (1909):
VTI1B, IFNGR1, CHAMP1, LEPROT, HNRNPAB, LDLR, GNS, SLIRP, PRELID1, RBFOX2, CLTC, ARFGAP2, GOLGA2, NFE2L3, ZYX, HSD17B12, FGFR3, XRCC3, MDM2, LRRC8B, NFKBIL1, ICMT, CPSF6, GARS1, SELENON,
NCOA5, MCM5, GOT1, KPNA2, KCTD20, SERPINB6, OSTC, NKIRAS2, MDH2, CEBPG, RBBP6, SPEN, RNF123, TMCC1, MARK3, NBAS, MTMR4, HMGXB4, PHGDH, CRTAP, GNA13, TNPO2, ATP8B1, MARS1, RSRP1,
GNA11, AMMECR1L, ELAPOR1, ZFC3H1, RELA, ASPH, SAMD4B, PPP1R13B, NME1-NME2, ITGA5, UBE2I, ARID1A, CAPN7, TNFAIP1, ANKRD52, CEP95, GPI, PPP1CC, SUPT5H, ORMDL3, ISOC1, ORMDL2, WEE1, UBE2Q1, MSMP,
TMED7, TBC1D10B, SPECC1L, ZNF207, NENF, ALG1, S100A10, PNN, OSBP, COASY, TCP1, CNOT3, CLDN4, MORF4L2, PIAS4, CELSR2, SDHB, ACTN1, PGAM5, MAP3K21, OSER1, RPS5, RNF220, B4GALT1, E2F7,
CDH3, SEC62, CRK, TGM2, AGAP1, SRM, SLC71A1, SRPRB, AMFR, RBM3, DCAF5, RPL35A, VCPIP1, RPL38, SMAD2, GHITM, MAPKAPK2, TIMM44, SF3B3, DCAF4, AFDN, ARK2N, PRR14L, PLEKHA6, EXOC6B,
RBM12, ATP6V1A, PSMD2, PPP2R3A, RFWD3, PABPN1, PRKACA, ALKBH5, ANKRD11, LCORL, ZNF561, ATL3, TLE3, RAB1B, SDF2, COX15, UBN1, FBXO27, H3C1, ARF1, CST3, ARRB1, HYOU1, BICRAL, MCMBP,
CDK2AP2, BRIX1, MCM2, CTSC, NOL6, EIF2S2, EIF2AK3, SUGP2, TBP, OTUB1, ARHGAP17, TSPO, STARD7, FRMD6, TEX264, RAVER1, GNB1, RPS24, PXDN, CXCL1, MRPL16, NDUFA13, WSB2, CHLSN, HGH1,
SHKBP1, LMBR1L, SH3BP4, INAVA, MAPK1IP1L, ADGRE5, FLAD1, LRRC8D, FADS1, ORAI2, LRRC58, RPAP1, CREBBP, FER, XKR8, DARS2, ZNF143, POMGNT2, POMK, C5orf15, LONP1, ITGB1, RAB3A, ZKSCAN1, HMOX2,
NEK2, PLAUR, MTCL2, CDK6, UBAP2, TLN1, DDA1, PRCC, FUT8, COL6A1, NUCKS1, BCAP31, RIBC2, CPT1B, LAMP2, NECTIN1, EIF4B, RABGGTB, NDEL1, SREK1IP1, SENP1, UBE2N, TIMP2, ICE1, LMO4,
NFIC, CYTH3, MCAM, RFC2, CSDE1, IGF2, AKAP8L, SH3RF1, ZC3H13, CLK1, C7orf25, TIPE1, SQSTM1, SACM1L, MRPL58, TOMM20, ZNF507, RUSC1, HACD2, GTF2F1, HSP90B1, SMNDC1, RACK1, KLHL42, GALNT11,
TCFL5, ADAM19, GUCD1, SLC9A1, TMEM39B, RAB14, SESN2, RBM15B, XYLT2, PATZ1, PGAP2, UQCRC1, STYXL1, ARRDC1, TRIM25, ALG13, DCBLD2, CD99, H1-0, CLTA, CGGBP1, CFL1, NUFIP2, CKB, SLC38A2,
PFKM, GEMIN4, PRSS8, AKT3, ZDBF2, PRRG4, TM9SF4, KIAA1191, DCP1A, SERPINB8, ATG101, TBK1, BPNT2, DGCR8, GOSR1, MDC1, IL17RB, WDR73, SPINT2, DCLRE1A, ZDHHC21, TNFRSF1A, C3orf38, H3C15, ENSG00000284057,
CCHCR1, PTBP1, SF3A2, ALMS1, GPAA1, ZNF766, HSPA5, PSRC1, CHST3, OAF, TOR1B, IARS1, MACF1, ZNF451, ESRRA, RAP1GAP, PABPC4, NDC1, RAB22A, ECD, NISCH, LRP5, ARLN, CRAMP1, FEN1,
MRS2, KNL1, NFX1, TLCD3B, CYB561D1, SUMO3, WIZ, MID1IP1, BBS10, ACTB, TARS1, URB1, NSUN2, DOP1A, MAX, SNX33, BMI1, TSEN54, E2F1, PWWP3A, SHQ1, WDR1, GRN, TOR1AIP1, MAP3K9,
EPHX1, CTDSP2, CCT4, PSMD5, MSI2, CHD6, MESD, NOTCH1, PLK1, TLK2, MSL2, SIVA1, PLEKHO1, CGN, SLC6A11, SEC23IP, FASN, EIF3A, SBNO1, USP36, MAL2, ASAP1, MICOS13, RAD54L, EIF1B,
ANAPC11, PPP1R15A, SUCO, PRDX4, TIPRL, CHERP, RAB10, CREBZF, LLGL2, HERC2, MRPL37, IQSEC2, MINK1, CSE1L, CPNE1, TSPYL1, ANGPTL4, CYB561A3, FAM222A, PPP4C, GABPB1, PRRC2A, KMT5B, BFAR, MPV17L2,
CLSPN, SLC35E1, GNPNAT1, LIX1L, IP6K1, SETD7, TIMM50, MYO1C, CAV2, SEMA7A, ARPC3, SIAH1, ENSG00000250644, SLC11A2, PRKDC, M6PR, SDF4, DEDD, PLAGL1, GRWD1, LMNB1, TOR1AIP2, AP1B1, EGFL7, SMCR8,
RPN2, WIPI2, SLC25A44, NKTR, CTDNEP1, PURB, ARID2, HNRNPM, SLC71A2, TAF9, NCOA4, DDX39B, RBM39, KMT2D, DNAJC11, LTBR, STIM1, TSLIG3A, ELOA, SZRD1, MLLT6, KIRREL1, EXOC7, ZNF473, ELOVL6,
CHTOP, CYB561, ZFYVE26, MBD1, HR, LAD1, CAPN1, OAS3, CMTM7, AURKA, NSFL1C, LDHA, TSHZ1, SRP14, GRB2, MAT2B, TRAPPC3, RBM17, AUP1, BCORL1, MAIP1, DRC4, MTARC1, AHCYL1, ZNF292,
HNRNPA2B1, SMS, LARP4B, NUP214, OGT, AGRN, HNRNPD, POLD2, SFN, FBXW11, SPTB, C6orf89, SERTAD3, RABL3, LAMB1, FLNA, PARG, ZFP36L1, CCAR2, UBAP1, ALG2, SNU13, SEC24C, FOXK2, PODXL,
AHSA1, MCL1, TRIB3, SLC31A1, NUMA1, POLE, NF2, CCNF, ATRAID, SGSM2, SMIM7, PCGF1, SCAF11, PRC1, ZFHX3, SORBS3, ARL8B, NIPBL, ONECUT2, IGFBP4, KRT80, LSM6, ACBD4, GXYLT1, MAN2B1,
CORO1B, SPTLC1, TFG, SLC39A6, HEBP1, RMC1, EXD3, PPIA, CCAR1, COL4A2, RFT1, SH3BP2, NUDT9, ADNP2, ETV4, CNP, ZXDC, BTG3, ARHGAP1, XRCC5, FUCA1, CNOT4, WDR62, SLC52A3, MAML1,
MRTO4, RPL23, DYNC1H1, SYNE2, PYGB, OAZ2, ARF4, SAT1, BRD10, PRDM10, HNRNPF, IVNS1ABP, IRF9, SLC37A4, CEP350, YTHDF3, SLC6A6, ARNT, TSR2, SNRNP27, PPARD, PARP12, SESN3, PFN2, HJURP,
ACTG1, KLHL12, ASXL1, ELOB, FANCE, CEP295, ARF6, MCM3, KNTC1, DYNC2I2, PLXNA1, CARM1, GOLGA5, SLC35A2, SLC39A1, APP, ATP5ME, EEF1A1, SKIC2, TFRC, BLOC1S2, TMEM68, DCUN1D3, CSNK1D, PGAM1,
SLC35E2B, ATP13A2, DDX3Y, ACE, MORC2, SERGEF, TRIM11, RNF213, PPTC7, MYH9, DMPK, MKNK1, HACL2, ULK3, ZBTB42, COL4A5, EIF4EBP1, HIP1R, PLEC, RLF, PPP1R14B, ROS1, PHF3, IDH3G, TMEM94,
BRPF1, ITPKB, DHX9, MFN2, SDE2, FAM13B, PCBP1, WDR77, SPAG9, MAN2A2, PPP4R2, IFRD2, NUCB1, WDR45B, SPIRE1, BICD2, C9orf78, KIAA1549, CSTF1, SENP5, PDZD2, DUSP12, ZBED4, RB1CC1, MED12,
SLC38A1, DVL3, RBM25, UBQLN2, ALG8, BLTP3A, MTMR12, ZNF264, PLEKHG3, BIRC5, FAT1, ATP5F1A, RBM26, IFNAR1, NDUFA12, PEBP1, CCNE2, TOB2, RPE, QRSL1, SIGMAR1, NR3C1, MARCHF8, FAM241B, SMAD3,
GOLGA4, PCNX1, TPI1, WASF3, TMEM259, KLF4, WASF1, RTF2, NUMBL, MT-CO2, SLC25A36, ETV3, HMGXB3, CMPK1, FBXW2, LAMTOR4, RAB11B, CNOT6L, LSG1, SIM2, HIPK1, CITED2, HDLBP, HACD3, PRRT1B,
LAMB3, PA2G4, STIP1, C2orf42, POLR1C, CLMB, NLK, PPP4R3A, SERINC1, ZBTB4, CTSA, SSH1, DCPS, CWC22, EIF1AX, ZNF134, RTN3, KIF1C, HNRNPU, AXL, DCLRE1B, PI4K2A, KMT2B, GSK3A, ACTN4,
TALDO1, EVI5, WDR6, PI4KA, LRCH1, EGFR, LPCAT4, CENPF, MTOR, ADIPOR2, SMARCA5, CTDSPL, NFYA, WDR43, P4HB, HAPSTR1, TACSTD2, TRADD, ATP5MJ, BTBD2, DRG2, ZFR, FOXM1, ADSS2, GPT2,
KLHL18, DHX16, ZNF428, GRAMD1A, MON1B, SPPL2A, SLC27A4, NBDY, INCENP, CNOT12, MYBL2, THAP5, PPP1R37, SPOPL, CD81, SHMT2, XAB2, TRIM41, POFUT1, TNFRSF10B, PSME2, USF2, ZNF800, RTF1, TOR3A,
ABL1, MANBAL, URB2, CEBPB, GLO1, CNIH1, POLQ, VPS37C, C11orf68, CCNL2, TUT4, ARFIP2, RTCB, NFAT5, TRMT10C, ADGRL1, HTATSF1, DICER1, KMT5C, PAICS, ZNF275, TIPARP, PEG10, RNF34, NDUFS7,
DHPS, LTAP1, CDC42EP3, KCNH6, TGOLN2, PBK, NCOA6, H3C14, ARF5, ADAM8, ZNF644, NEK6, BICD1, NME6, ARL3, SCAMP2, MLEC, LRR1, ANKRD17, RNASEH2B, SLC16A1, THUMPD3, MT1E, LRP6, CBX4,
SLC2A1, UNC13B, SRRM2, SAE1, ATAD2, RAC2, ZMYM3, LCOR, PTGDS, GTPBP2, ATF7IP, UBR4, SNRNP200, RHOC, METTL9, PPP4R1, SURF4, HSP90AA1, NUP88, MTMR2, FAM222B, TTLL3, KIF18B, GAPDH, SNRPD1,
NEDD4L, ETS1, SEPTIN2, STYX, DCAF7, NAA60, GTF2H5, PIM3, ANP32E, ELMO2, WASF2, ACBD3, DEDD2, PAXIP1, SCD, KCTD3, SLC25A39, CACYBP, IL6R, LRFN1, NSRP1, PSMD14, ZFAND3, IL1B, TRIM28,
HNRNPK, TM4SF1, TIAL1, INSR, GMFB, UNC93B1, CLUH, SUB1, SREBF1, WDR82, N4BP2L2, VARS1, C19orf48P, TAOK2, ADGRL2, NR2C2AP, MTMR3, DUSP3, ZP3, ERLIN2, MED1, IPO4, WLS, IDH3B, PSMD6,
PLEKHM2, USP46, LY6G5B, PDIA6, SLC4A7, BRI3BP, PCNX3, CNN2, YARS1, RNF114, GCN1, SOCS4, MAST2, RNF126, C11orf24, MRTFB, HERC1, GNAI2, APLP2, UQCR10, RPA1, EIF3M, SLC10A3, FDFT1, KCMF1,
GSK3B, DUSP8, GRHL2, NOLC1, PCDH1, ILK, HSPD1, PNISR, CNOT6, MIER1, PUM1, PSMG2, RNF41, AGPAT2, SLC39A7, RC3H1, USP33, GOT2, NR2F6, QRICH1, EFR3A, DDOST, PCBP2, DSP, SETD1B,
PCF11, THEM6, ST3GAL1, LONP2, KLF13, CXCL6, FHIP2B, MBOAT7, MRPS7, ABLIM3, PIP5K1C, NDUFA11, PTMA, C6orf132, RPAP2, RPRD2, PEX11B, KLHDC10, KLHL28, GRK2, SPOCK1, ZNF623, FUS, SMUG1, NBEAL2,
IGF2R, MRPL51, ASPM, RMI2, PTPN23, WWC3, ITPA, KRT7, ERGIC1, DNAJB11, CBX3, TSC22D1, LSR, TXLNA, ARHGEF11, OGDH, CEP97, POTEE, ARID1B, INTS3, TMEM107, SRGAP2, SLC3A2, ZNF335, ALDH1A3,
PIAS2, SEC23A, GPRC5A, NSD2, DDX54, DAXX, ATMIN, PXMP4, PSAP, PRRC2C, HECTD1, AKR7A2, GRIN1, SERINC3, WFS1, BNIP3, BTN2A1, MPRIP, EDRF1, MARCHF5, SMARCD2, BAG1, OAT, DOHH, RAB5B,
KIF20B, PKIA, SSR3, PPP6R1, CBL, HSPBP1, TOPBP1, SPTAN1, RALGPS2, FBXO41, DCP2, CDK2AP1, ARHGAP33, MSMO1, WDR74, ATG9A, RBM10, FBN2, SAFB, NEK7, GTF3C4, TRUB2, KLF11, GTF2I, SON,
NDUFC1, FOSL1, COLGALT1, SS18, NFE2L2, USPL1, DBNDD2, SEMA4C, GANAB, LAMA3, PTPRF, BTBD3, PTPRU, ELK1, BACH1, INO80D, ITGA2, ZCCHC8, SETD2, GMPR2, ANKRD13C, PPIB, CHCHD10, ALG11, SRSF7,
PAIP2B, RAPGEF2, SCARA3, ARFIP1, ZNF593, ZNF652, HIF1A, IL6, PAFAH1B1, NRP1, INTS5, ABHD2, DOLPP1, PLXND1, ZNFX1, SLC6A8, TTC9C, SYPL1, EMD, FAM107B, PRMT6, CNOT1, DNAJC8, DNAJC22, SFT2D2,
NAA50, PFN1, RPL13A, ZBTB38, HIPK3, KLF3, SLC4A11, TNFAIP2, POM121, CUX1, NFIX, TRIM3, ZNF700, SGPL1, TMEM132A, NHSL3, RTL8A, ENAH, USP9X, HNRNPL, SECISBP2L, FARSA, WRNIP1, VCL, SRSF3,
WDFY3, ODC1, WAC, HEBP2, TMED10, SC5D, PSMD11, SELENBP1, NES, MOB4, WDR90, LAMTOR2, ATP13A3, LPCAT3, MCOLN3, S100A13, PEX26, SMARCC2, YIF1B, AP1M1, HK1, CRTC2, ATXN1L, PHB1, TSPYL4,
FSTL1, LSM3, VARS2, RAE1, GET4, ATP6V1C1, PMEPA1, SPIN1, RPS2, CLK2, EAPP, CDC25B, EAF1, HK2, MYO10, IARS2, CHKB, ZNF410, CNOT9, TMEM50B, CNST, PEMT, AGO2, ATP1A3, KRTCAP3,
ITGB4, ZWINT, SHC1, MCM4, ARHGDIA, LRP10, GTPBP1, GUSB, BRPF3, MED13L, PPP2CA, RPUSD3, SLC20A1, ZBTB7A, ERVK3-1, CDC42, PLEKHB2, SP1, TAPBP, DIDO1, PDSS1, MICALL1, NET1, GALNT2, PHLDA3,
PKP3, C2orf68, SMAP2, SDF2L1, KPNA1, ATR, ERF, DLG5, RPS8, SSR2, SLC29A2, MED31, RPF1, CERS2, TIMM8A, BRD4, RIC8B, MAPKAP1, ENO1, PEX6, MAP1B, IMP3, ZFP91, YPEL5, PKN1,
SFSWAP, TAB2, RBM8A, HMGA1, SRRD, TMEM63A, TMEM45B, EPB41L1, TOMM6, RBMX, SMC4, CTSB, DDX24, FAM20B, POLR1A, MPZL1, PCBD1, CCN1, CASP2, COQ9, PIGO, JMJD8, NRIP1, ZNF513, SLC7A5,
SUPT6H, USP3, ZNF121, GGA2, COL6A2, HUWE1, S100PBP, TMEM222, EFHD2, PARP10, TIMP1, MKI67, MAPK12, UBE2C, DPH2, SF3B2, RC3H2, TCF12, MGAT5B, KMT5A, PEA15, UCHL5, SPATA2, PANK3, RALGDS,
HNRNPC, STK35, ATP6V1E1, ATP2A2, COQ7, TCHP, TRIM59, C18orf54, TACC3, GOLGB1, ZNF639, PVR, TXNL4A, PDRG1, APH1A, TYMS, ANXA2, ARPP19, KARS1, COPS3, CNIH4, EIF2AK2, KYAT1, NUP153, ANKRD54,
TRAF4, MAT2A, BTBD1, KMT2C, JAG2, FOCAD, RPN1, RMND5A, GRIN2D, SGO1, ARAP1, H2BC3, KHSRP, TRAM2, USF3, CEP20, NUP98, FEM1A, FGD1, AEN, USP34, PPM1G, EPHA2, NSD1, LCLAT1,
HDAC1, MAGEA3, TSPAN17, SCNM1, GRHPR, ZFP36L2, ERAL1, RPS6KA3, ZPR1, LAMC1, CHP1, ENSG00000251537, PMM2, NDUFB7, FTSJ3, AP2A1, AOC3, IRAK1, CAPZB, RRP7A, MAFG, ZNF462, UBE4A, SERP1, ATXN2L,
RGP1, MYO19, AMBRA1, NME1, PSMA6, YY1, PROSER1, TEX2, CDCP1, REXO1, MBTD1, LRRC59, SERF2, GPS1, DIAPH1, SACK1D, RBPJ, PAPOLG, HIPK2, PAWR, CNOT7, CASP8AP2, SMG1, MUC5B, H3C10,
MMD, HLA-E, RESF1, FZD4, PDPK1, NUP210, ALDH3A2, NIPSNAP1, MT-ND6, PIGT, SIN3A, PRMT5, CDC42SE1, SEMA3F, IER5L, FLNB, ASB1, EEF1AKMT4-ECE2, MED24, IPO11, YWHAE, DDAH1, SF3B4, UBE2D3, GBF1,
ATP9A, XPO7, USP5, EI24, CIAPIN1, TUBGCP4, ILF3, DSEL, MBTPS2, SLC50A1, TFAP2A, TRIP6, LGMN, PGRMC1, TOMM7, SLC2A4RG, SEC16A, SMARCB1, HLA-A, ESYT1, FHDC1, USP22, ATL2, MRPL4, AKAP11,
SETD5, GATA2, PSMD10, TOLLIP, KLK6, YOD1, PSMC3IP, THBS1, SCYL1, ZNF24, RHOF, CDK20, CTNND1, EIF3B, RBM4, MCM7, ZFYVE21, ITSN2, PCDHB11, NPAT, NCLN, TRA2B, ROBO1, HNRNPH1, SLC36A1,
EEF2, DNAJA1, NIN, ESPL1, RBM27, SLPI, LRIF1, KPNA6, SUMO2, SRSF1, PON1, DISP1, PBRM1, POGZ, GRSF1, ZC3H3, ANKIB1, NFE2L1, TUBGCP6, RAI1, MADD, APEX1, RETREG2, CCNK, QSOX2,
CRCP, PRR12, VPS35, MIEF2, MARCHF9, NECAP1, RPL6, TNFRSF21, SMTN, RIC8A, COA4, CAMTA1, HIP1, MRPS18B, SPINT1, KLHL36, SMAP1, PRKAG2, INPPL1, ENSG00000254692, TMSB10, RHOT1, SSRP1, GNAS, HMGCS1,
ASH1L, ITCH, MEN1, TKT, DNTTIP2, PDE4A, PTCH1, VPS28, NUCLEOLIN, OTUD7B, DUSP4, CCT3, SSU72, LCP1, TMPO, ZFPL1, SMURF1, MAU2, H4C8, VMA22, QSER1, SF3B1, PSMB1, CAMK2N2, KRTCAP2,
CENPL, TMEM201, SLC5A6, SACK1F, JMY, RCHY1, SEMA4F, RIPOR1, TAF7, BSG, ATP1B3, U2AF2, PATL1, TCTN3, ADAR, MLXIP, GMPR, CHST15, TMEM63B, PKM, STX5, PRMT2IP, SLC7A1, UBE2H, COPS7B,
NADK, EBNA1BP2, TRAPPC10, GLB1, KIAA2013, ATN1, NCAM2, PIEZO1, ARCN1, DSG2, H1-2, YWHAZ, DPH1, ALDOC, PACC1, CNIH2, ALAD, RPSA, CIPC, FAM171B, BAZ1B, ZNF805, EWSR1, ANAPC15, PHF20,
ZNF768, RACGAP1, TEX261, CREB5, NUP93, TCF3, TCERG1, MYEOV, PI4KB, USP19, SARS1, HNRNPA0, EXPH5, LRP1, TFDP1, SLBP, ITFG1, RPS6KC1, USP38, FADS2, DCAF15, UBE2L3, DPP7, GPR107, HSF2,
NOXO1, KMT2A, DDX39A, PIGM, RBSN, ECH1, TMEM248, TTI1, AFF4, PIAS3, TAOK1, LENG8, CCND3, ITGA3, COX6A1, ENSG00000204422, CDC50A, KIFC1, ROR1, DHRSX, WBP11, BCDIN3D, PRUNE1, SRCAP, HM13,
VCP, ADRM1, RAB33B, SF3B5, ERBB2, BLTP2, DENND4B, CCT6A, ARHGAP32, CPA4, UBE2O, ACACA, MANBA, TAP1, CRTC3, INPP4B, CTCF, TOP2A, IP6K2, ENTREP3, ABI1, NDUFS8, AR, SLCO4A1, UBR5,
CCNG1, LSM7, RAD21, PARP1, CLSTN1, BCOR, RAB21, DGCR2, CDC42EP1, LIMK1, CBX5, POP7, MDM4, DHX38, MOV10, MBD4, CMYA5, RANGAP1, PTPRN2, TUBG1, UBTF, RABIF, PRPF8, WIPF2, BAZ2A,
FN1, ELF3, POMT2, ATP5PB, NACC1, CDV3, CASTOR2, NEURL1B, ZNF281, H2AC4, ABCD3, MED13, CELSR3, TMC4, SOD1, CAPNS1, CLASRP, TET2, NRAS, GMNN, MARK2, LSM14A, TRRAP, CHD8, HCFC1,
CANX, NPLOC4, USP21, HNRNPUL1, CILK1, RNF141, FAM53C, ZNF587, MPP1, HDAC7, LIMA1, RFX1, FASTKD4, NAXE, POC5, MTA2, SNRNP70, PCBP4, PHF12, RHBDF1, ANKRD40, H2AC6, XRN1, NCOA2, RBM22,
POLDIP3, MRPL47, RPS6KA4, NOP2, CALR, STT3A, CSNK1E, B3GALNT1, C8orf33, MYO18A, CELF1, COMT, DNAJB14, PSMD3, NOTCH2, SNX6, IVD, ATP1A1, CAPG, NLGN2, NUP62, COPS5, MARVELD2, AAAS, ACIN1,
RARG, ARL6IP1, SMURF2, TRIP12, PAN3, MT-ND1, IMPDH2, PTBP3, STUB1, DOLK, SLC25A17, ZNF618, UQCRH, ADAM15, SIDT2, BCAR3, CCT2, LAPTM4B, CERCAM, ANKRD27, NEU3, ARL6IP5, TMED8, GNAQ, ATAT1,
ELOVL5, MICU1, PXN, PEX19, ZC3H7B, RANBP2, NELFCD, PSMB4, ZFX, MT-ND5, FBXO42, NCAPD2, ATP6V0E1, PARS2, DUSP7, ZGRF1, FAAP20, PPP2R5E, WNK1, SCAF4, DNAJC14, CRIP1, SETD1A, CXCL8, ENSG00000285304,
PPM1D, LIMD1, MAPRE1, PLAGL2, BAG6, ISOC2, LCN2, PLSCR1, TUSC2, AP1S1, FBXO21, ZBED6, SEC24A, DDX17, UBE2R2, ATP5MF, PTTG1IP, COPS7A, PGAP3, ALKBH2, DNMT1, COLEC12, PYGL, POLR3A, ALDH18A1,
PLPP1, MTPN, TMEM230, ZNF664, EDC4, UBAP2L, FNBP1L, ZC3HAV1, TCF19, PRDM2, ALDH9A1, NEDD1, LCMT1, NUP205, BTBD7, ZNF469, TPM4, TRIM39-RPP21, IL18BP, MECP2, NCSTN, RPL15, DPAGT1, CNPPD1, CDH1,
FIGN, LARP1, TICRR, SEC11A, EPN3, ITM2B, MEF2D, COA1, PAGR1, GSE1, SERTAD2, PBX2, AP5B1, ATG4D, CLPTM1, CTDSPL2, SEC61A1, SRPK1, AMOTL1, RUSF1, BCL7A, CHD4, PDE12, TRAPPC6B, CLPB,
WBP1, GRINA, MARCKSL1, POLRMT, CKAP5, MMS22L, METTL25B, RETREG3, SETX, DOT1L, WWP2, ZHX3, GRPEL2, SMCHD1, ARMC8, CTPS2, DEGS1, SPEG, TSPYL2, YWHAG, USP30, RPS21, TRMT1, TRIP10, SCRIB,
MBD6, G3BP2, LPAR1, TANC2, GALE, USP14, PGAP1, SPTY2D1, FRS2
